# EP300

Organism: Homo sapiens
Source: Harmonizome dataset ChEA Transcription Factor Targets
Set type: transcription factor
Association: target gene-transcription factor associations from low-throughput or high-throughput transcription factor functional studies
Measurement: association by data aggregation

E1A binding protein p300. This gene encodes the adenovirus E1A-associated cellular p300 transcriptional co-activator protein. It functions as histone acetyltransferase that regulates transcription via chromatin remodeling and is important in the processes of cell proliferation and differentiation. It mediates cAMP-gene regulation by binding specifically to phosphorylated CREB protein. This gene has also been identified as a co-activator of HIF1A (hypoxia-inducible factor 1 alpha), and thus plays a role in the stimulation of hypoxia-induced genes such as VEGF. Defects in this gene are a cause of Rubinstein-Taybi syndrome and may also play a role in epithelial cancer. [provided by RefSeq, Jul 2008] (NCBI Entrez Gene Database, 2033)

Genes (2215):
RNGTT DLL1 SNX15 DCLK2 FAM3C ALDH1A3 FBXW2 SERTAD2 JUN KRT8 EVL RBPMS PHC2 SHISA2 EXT1 TMOD1 WDR81 PRKCI EPB41 STK40 MYOCD EXOC2 KCNH2 GRIN2C SLA
LDLRAD4 HERPUD2 RUBCNL ADTRP DNASE1 RDH5 LMNTD1 WNT5A TNKS CDC14B DAG1 DUS3L HOXA3 DST TRIM42 SLC6A6 TMEM222 RELN DICER1 TGIF1 KLF7 CNOT6L TSC22D4 SLAIN2 EHMT2
PANK1 FEM1B P2RY13 NPAS3 GSG1 RAPGEF5 CDK5RAP2 IGF1 EIF1AD RASGEF1B CD248 TAL2 ZFP91 CNBP LEMD1 OTUB2 WRNIP1 NUDT2 FBXL7 MAB21L2 PMP22 MCM7 ATP2B2 TINAGL1 BTBD17
IGF1R DLG2 TBXAS1 SAMD4A OSBPL2 ATP5PD FBXO30 FLOT1 THNSL1 PABIR1 CPA1 MAF MSI1 CRB1 SLC37A1 CCDC14 MANBAL PEA15 CDH3 ST6GALNAC3 SHISA6 C6orf15 CAMTA1 PLXNA2 PAX3
MYLK3 OXR1 TMEM107 MC1R EIF4A2 MYH6 EIF4ENIF1 TASP1 JOSD2 CENPS MGAT4A SENP7 MDC1 HNRNPDL GJA5 APOBEC4 GORAB MPP2 GAD1 DHX58 PDZD2 GCG FLRT3 CTNND2 RSPO2
MOB3B AOPEP UNC13C CCDC187 PXYLP1 ARL4A IGFBP3 FRRS1 FOXB1 RPS6 EIPR1 NYAP1 CPT1A PHACTR2 PRKAA2 SSTR3 ATP2B4 COL9A1 FNIP2 STOX2 DPF1 DHRS3 GIGYF1 KIFAP3 TSPAN14
TYRO3 MAN1A1 CCN4 LRRC15 DLG5 NFU1 TGFBR1 MEX3A BNIP3L LIPG RGS12 FAM53B USP46 CCND2 LMOD2 RSPO4 RGS3 ELAVL4 CPN1 DAB2IP POU2F1 GYG1 CPA5 KDM7A CREB5
ARID2 DBX1 FOLR1 KLHL21 GAB2 C1orf21 S1PR1 DHX37 LPAR3 CARMIL1 ZBTB20 GJA8 WDR26 AGO1 H4C8 P4HA2 TMEM132D GPR84 PDLIM7 ADAMTS15 MED25 DDIT4 SLC43A2 MYRFL HOXA10
F2RL1 GATA2 EHD4 ANXA10 PPP1R16B PARD3B NFKB1 EMILIN2 SOX1 C1QL2 ADCY6 AP5S1 SULF1 GIT1 SAPCD1 DISC1 PUF60 ADI1 PALM2AKAP2 ELN H2BC8 CDK14 ADAMTS6 TM9SF4 CACNA2D2
SNCAIP INVS RHOU PTGR3 MYH10 MYBPHL CBX3 VEGFC EMX2 ZFHX3 YY1 OGFRL1 PDLIM4 SF3A3 LIX1 HIPK2 TCF12 SOX6 SOX9 TRPM3 H2AC12 SH2B3 KANSL1L ANGPTL2 SPATS2
SLC38A2 RASL11B XXYLT1 CERK GHR SLC17A6 HUWE1 FAM50B KLF10 RAP1B SNX30 ITGB5 GRK5 ME3 ADAMTSL4 DCAF5 SLC23A2 ASB15 JOSD1 BMP7 SHC4 LTBP1 POU3F3 SKI ANGEL1
DOK6 PAM WDFY4 RBMS3 NR6A1 SHLD1 KMT2E ATG3 CHLSN CCER1 C1orf116 GRAMD2B WASF2 LIMK2 TMEM119 MRM1 HIVEP2 TMEM62 IQCH SORCS2 ALDH1A2 CTNNAL1 PDIA5 NCOA3 MTFP1
IFT122 CLASP1 MCF2L CSNK2A1 CCDC141 DNAAF9 LCTL LARS2 SDHAF4 CHD3 MLLT6 LIF TAMM41 ADPRHL1 FZD6 ZBTB18 EIF4E ETS2 LPCAT2 ERCC1 KCNJ10 ABHD10 ERBB4 BACH2 VMP1
SLC30A5 LCLAT1 ADO KIF21A SMG9 INPPL1 GFRA3 PRIM2 SMOC2 VCAM1 HSF2 OPCML NRAP DACH1 SCGB1A1 GUCY1A1 EPB41L2 VSNL1 MPRIP RAB4A CNN1 SH3BP4 RIC1 RPL29 BCR
STARD4 CFAP20 GCLM SERTAD1 PAPOLA BIN3 TGFBR3 EXOG ZFAND4 CLIP1 MB NOVA1 BRF2 AZIN1 BHLHE41 SCHIP1 PFDN1 PPP1R15B RNF10 GTF2A1 LAMC2 INSIG1 HOXD11 PLEK2 NKX6-2
BIK SRPK2 NME7 WNT7B NCOA1 SOX4 TGFB2 PPM1K HINT1 CA4 CRYBG1 FGF20 NCOA7 BIRC2 NOL4L CYRIB CELF2 PDZK1IP1 DRD3 TRMT11 DYRK1A RNF122 SLC35C1 RASSF7 PKP2
CDK9 HES5 POU3F4 ACTN1 DAAM1 ASB4 TRIM27 RCSD1 FST CAVIN2 PRDX6 RPL32 GAS2L3 CRISPLD2 SLC45A3 TFAP2D MUC1 CLIC4 STAMBPL1 FOXC2 NOC3L PTMS SYDE2 MARCHF3 PECAM1
URGCP SAMD14 PXDN FOXB2 FOXN3 PRC1 CCT7 TRAP1 SUDS3 CCIN UBL7 PTPRQ SCN5A BCAS3 INTS9 DSCAML1 RNF32 PLAC1 GPR39 DHDDS VGLL4 LGALS3 ADAMTS10 DDX39B CCDC33
PFN1 KLF9 GMPR FAM178B TIMP3 TRAK1 CADM2 GJB5 EDIL3 MKRN3 NR2F1 FGFR1 OPRM1 GBF1 CCND3 TMEM278 SLC9A4 ITGB8 JAM3 ZFHX4 PLK3 AFDN PLXND1 CAPN8 C16orf86
BAMBI RRAS2 SNAPC3 NELL1 ENC1 SLC1A2 ALPI NCOA4 MB21D2 ANP32B MLLT3 SFI1 CNTNAP2 NET1 SLC25A4 NGFR SPTBN1 DOCK6 ADAMTSL1 SYNE2 JMJD8 NUPR1 NELL2 RASSF4 ADORA3
GSK3A LAMA4 MLH3 EPHA2 STAB1 PCSK5 CCNL1 SPRY2 NECTIN3 CAPRIN1 ADGRB1 CXCR4 SHC3 RPL10A PGM2 EGFL7 NT5C1B SIAH1 MMUT TOX PABPC4 TMEM167B FAM13C ZNF292 TRPV4
HTRA1 TRAF3 RNF139 ZCCHC3 TENM4 SHTN1 FOXC1 TBC1D10B MAP10 RILPL1 CHD6 MAML3 JCAD ARL4C SPARCL1 TMPRSS9 XRCC4 IRF2BPL ITGA11 SLC2A9 SGMS1 CEP43 NTM HDGF PUM2
MICAL3 RBM24 LAPTM4A RIOX1 FNBP1 IFT70B RETREG1 ZNF462 MYL10 EHBP1 MBNL2 PCDH17 EFNB2 RDH14 GNA12 TNRC18 MMP16 YPEL5 EML1 LMNA OR51B4 MAB21L1 PUM3 ZNF827 NFIB
LTN1 TGM2 EFNA5 COL1A1 EHMT1 SLAIN1 TUBGCP3 AUTS2 CGNL1 PDE1B POPDC3 C14orf180 UGGT1 DLC1 KLHL38 AFTPH KITLG PRSS27 MED21 NRCAM SEZ6L OCIAD2 CREG1 KIF1A GOT1L1
ARMC2 RCC2 GDF6 PRRC2B PKNOX2 EVA1B BRPF3 CYP51A1 GASK1B AK1 MBNL1 SRSF10 ABCB10 TMEM252 KCNQ1 PEG3 PNRC1 PDGFRA NFATC1 DIPK2A SECISBP2L MUC5B FOXO3 GLE1 BBC3
MORN1 STMND1 NTPCR PDLIM5 WHRN SKIDA1 RPS27L NUAK2 YWHAE PTPRVP BMI1 OLFML2B SVIL OLFML3 ABRACL NEUROG1 PLOD1 LRRC2 COG7 SMG7 NPR3 PTK7 TATDN2 RAPGEF4 TRIM44
NR1H4 NIBAN1 CREBBP LBH NLGN1 VASN RBM15 C19orf12 JUND ZFR TG MAPK8IP1 COBLL1 IRX2 CFAP45 NREP TCF7L2 ZFTA FZD3 FOS CHST12 FRMD4B LHFPL6 SPARC LRIG3
FSCN2 VIM ZNF367 ARFGAP3 PLXNB1 TXLNB CASP7 TSPYL5 MYLIP C12orf42 CAMKK1 GALC PINK1 SMARCC2 TRIT1 SLIT1 SMIM20 RPP25 HDAC11 EXTL3 LRRC36 UBR5 HOXD12 SUCLA2 CACNA1D
HSPG2 AHCY CD82 PIP5K1B TENT5C FSTL1 WBP2 LRTM1 RAB8B FBP2 FBXO11 CYP26B1 CYP11A1 E2F6 MAST4 CNNM2 PPP1R10 LONRF1 ALCAM SLC6A9 ATP6V1G1 SMURF1 NTSR1 TBX5 LEPR
HOXC11 ZDHHC11 SH3BP5 USP7 STMN1 FGF12 FADS3 CDH11 ZNF451 TNFAIP3 FLNA PRRX2 FLRT1 EXOSC9 SEC14L1 GRB10 MXI1 PRKD1 CCN2 OPN4 PDE4A PTCH1 GCLC FASN THADA
ATP6V1G3 MED13L RTF2 SERINC2 TAF4B LEKR1 ZNF608 KLC3 MATR3 IQGAP2 HMCN1 PRKCE ATP6V0E1 CSPG5 PAN3 SKIL TBX15 RCAN2 TMEM53 MICAL1 SLC22A23 TACR2 SMARCE1 ZC3H7B OSR1
PCNP RARA L3MBTL3 HNRNPAB GDPD4 USH1C MCOLN2 SUSD3 SUB1 CLVS1 BCL11A TLN2 ZIC2 RGS9BP STIM2 B3GNT2 DYNLRB1 IMPG2 SETD6 ANK3 DCLK3 MC4R MAP7D1 PDE9A B3GNT7
TOGARAM2 USF1 RYR2 NRXN1 FTL TFRC HLTF IMMP1L CDC42BPA TENM3 CSRP3 UNC5D NAMPT ACTN2 PLN SLC46A2 H1-2 NOS1AP MRPL58 PRR5L ETV6 SASH1 AKAP1 HOPX STK39
PTPRM PROX1 INHA DAND5 IER2 SLC16A1 LY6E EBF3 CNTN2 SLC66A2 TUBB2B PKHD1L1 HBP1 PTPRO ERC2 SRSF9 LEP MOGAT1 TTLL4 MYCN ARHGAP28 MAP1B ZNF436 CSNK1A1 DKK2
ATP8B4 MYL2 NCAM1 FRMD6 PRKAG2 RND1 PIRT CSF1 EPB41L3 ZIC4 CSRNP3 PDLIM3 OTUD4 UNC5B EBF2 EZR NTN1 TUBB4B ANKRD55 ITLN1 LPCAT1 TNNT2 HDAC5 LAG3 LZTS2
SPHKAP CIRBP SLC1A3 PTN BTBD2 USP10 RAB30 SPIN1 RHBDL3 NHLH2 SLTM HES1 AP3S1 SLC6A17 MGST3 PTBP3 ARID1B FLI1 MAP9 SOX2 SETX PDGFRB PTBP1 RING1 MYL12A
CCDC81 CUX2 CCDC88C SEMA3F SLC6A1 DYNC2LI1 GRIA1 EEPD1 MTHFD2 ZNRF4 SLC14A1 COL4A3 H2BC11 GADD45G RAP2A WEE1 HOXD9 ARHGEF12 MICAL2 TRIM41 SLC41A3 CMPK2 MRO TMEM168 TMF1
TPM1 XIRP1 FOXP1 CSRP2 TPM4 NUP210 AMN NR2F2 RAI1 WWC2 NANOG RTRAF TBX3 DKK4 DLK1 PAQR8 TNK2 PLEKHF2 HAND1 TMEM231 BLK GNG2 C5orf63 DTX4 COX14
APP RERE SYN2 PDK1 RAB3IL1 CAVIN1 CPA4 NR2E3 MLLT10 LRP5 NDFIP2 STBD1 EMB HAS2 EPHA3 TTYH1 AJUBA ZFAT SPEF1 CSPG4 PPAT TRERF1 COL4A1 NEDD4L SLC52A3
CCDC86 ANK1 MICALL2 FRAS1 PIK3C2A PBK IBTK NPM2 SAYSD1 HNRNPR TMEM108 PGPEP1L RHBDL1 TNS3 PPP1R9A TNFRSF18 NRXN2 ZNF777 MAP1LC3B P4HTM TSLIG2 TRIB2 LMO1 SGSM1 PARVG
RHOBTB1 SARS1 SOX21 NMUR2 FOXP4 ZBTB4 HEMK2 TBX20 FANCA UBE2E3 RGMB KCNC3 RHBDD1 YWHAH EN1 SLC1A7 SLC22A5 RAPH1 PPIL1 LRRC10 ETV1 ANKRD36 ADGRA1 NEUROG2 RMC1
CCT2 NUP160 PAK1IP1 ABCC6 IL7 GNPDA1 AGPAT4 MTUS2 NANP C1orf198 SSBP4 DES APOB KIRREL1 PIM1 AFAP1L1 ST3GAL5 ERCC6L2 RRP8 TBC1D30 KLHL2 SLC25A1 RIMKLB SULF2 AAAS
TMEM40 DLG4 PPP1R12A CRIP1 YAP1 SLC41A2 GADD45B CRYGD ANKRA2 A4GALT SLC2A1 FOXN2 CAP2 TDRD7 FOSL2 TFIP11 GLS PTHLH SCRG1 OSBPL10 ENTREP1 MTSS1 OIT3 SMU1 FRMD8
LURAP1L STMN2 NAB1 TEX2 DCP1B RHOBTB2 OTUD6B RFFL JARID2 PARP11 ELK3 LRIG1 TBL1X FBXO47 HCN1 GATA5 SLCO3A1 PMPCB PDIK1L BMPR1B PIK3R3 PCYOX1L ARHGAP35 ESYT1 ASAP1
RARG ZNF184 DTNA LAMA1 RNASEL NFYC REEP5 CCDC9B RGS6 CHRNA1 BANP EN2 SMAD3 CHST11 CARNS1 TYMP PGPEP1 SEMA3B TFAP2A HGD DACT1 CYRIA CCN1 GPCPD1 MAGI1
PDE4D SP4 ADGRG1 CMIP EMP1 FRAT2 TP53 ZFP36L2 FECH PRDM5 MAEL CEBPE CDC6 SOSTDC1 GPIHBP1 NADK COA4 H2BC27P SYNPR PLA2G2C MYL7 SPSB1 ZC3H11A UBE2V1 MPZL1
IL17RD FIGNL1 CIAO3 GPR19 ADAM19 CMTM3 SFRP1 CPEB4 MRPS18A TBC1D10A FAM131C SMARCAL1 ASXL1 EEF2K PDE10A EEF1A1 IL17B ADGRA2 PGAP3 PLA2G6 UGDH RBM19 KCNK1 MMP28 CTNNA1
ST18 COL4A2 CITED2 HOXC10 TEKT4 UBE2Q2 PANX1 APOBEC2 FZD9 SLC25A37 YWHAZ DIP2B MYL9 IL12B TBC1D1 PARVB RFX4 ETNPPL PPM1F LRRN3 PHLDA1 DGCR2 TSPAN33 VMA22 SCX
CDH26 JAG1 CD244 RND3 TLE2 ACTR3 DIXDC1 TRA2B MAP2K3 PPARG TGFB3 PRICKLE1 SHF SMAD6 CARHSP1 SETD1B KLHL7 RFTN1 ARHGAP31 BTG1 FHOD3 ANKRD11 ADCYAP1R1 SBF2 IVNS1ABP
SLC22A1 ICA1 NOCT URM1 ABR PROKR1 ARGLU1 KDM6B NMNAT3 POFUT3 SNX5 NRP2 RNASE6 CXCL12 SIPA1L1 FBN2 SRRM1 RBMS1 KANSL1 CNOT8 TUBB3 MGAT5 H19 PPFIBP1 PCNA
TACC2 PCBP4 CAPZA2 CCR7 HS6ST1 HMGCS2 PPP1R9B LDAH ID1 PBX3 RND2 BRDT TFAP2B ZBTB1 GFRA1 BARD1 AQR ABHD12 FBLN2 ADPGK AGFG1 CTTNBP2NL GHRH CA2 CBFA2T3
PHOX2B NDUFC2 YPEL2 PNMT OAZ2 WSB1 TLNRD1 PTGER1 DUSP10 ZNRF3 ARHGAP26 TSPAN4 SLC18A2 PDCD5 ZNF219 ID3 SLC39A10 NANOS3 RFX3 DENND2B YBX3 EPC1 KRTAP5-4 TBL1XR1 SCMH1
LCMT1 TBC1D7 CBLB ANKRD10 SMAD7 RARB PTPRG CXXC4 TUBA1A UNCX OAF STAT5B IRX1 EGLN1 IL6ST COG6 P3H2 SLC16A6 CPM MPHOSPH6 AXIN2 VASP TLE3 BCL2L1 RCOR2
ZBTB21 NENF KSR2 SPINK2 ZNF644 USP34 ACTG2 TBX18 NDC1 ATP6V0E2 LMO4 MTCL1 BTG2 TMEM163 YPEL4 PPP1R3B TIGAR SLC8A1 ALAD DDAH2 LPP NR4A2 GGA3 LUC7L FREM1
REEP3 DCTN6 ASB6 ORMDL3 MRPL23 SCUBE3 PITPNM2 CXCL14 TM9SF3 TRPM8 DTX3 EPHA4 ZHX3 GALNT2 HSP90AB1 PDXDC1 VTA1 CTNNB1 GFPT2 ID2 CMTM4 UCP3 SIPA1L2 GULP1 CXCL16
SLC16A13 NMRK2 DACT3 DBN1 RD3 CCDC9 LIFR ADM CCND1 TTC29 DUSP1 NINJ2 MEX3D AURKB GOSR2 BCL2L11 LAMP5 SYT2 USP13 MRPL48 MAP3K20 DNAH2 SHROOM3 ADRB1 ABCB5
B4GALT5 NYAP2 BBLN ZNF521 PPP2R2B KPNA2 LYRM9 GCNT2 PLEKHA6 LSP1 HAS1 GYPA AHNAK2 CDON LAMA5 HES6 CUX1 ARID4A RHOJ ZBTB38 PLPP3 ARL4D SLITRK5 ADAMTS5 ASXL3
ZMYND8 AKAP6 OARD1 TPRA1 ZFAND5 TMEM185B MAFK GPR183 SLC35D3 KCNS2 SLC12A8 AMOTL2 CLDN12 PROM1 E2F2 RBX1 DPYSL5 ASCL1 PHF2 DOCK10 LGR6 CLIC5 CPED1 ATAD2B LCOR
MYO5B MTMR4 PCDHGC4 RHOC NR4A1 ATP6V1C1 MYZAP CCDC63 FEZF2 ACTN4 CTDSP2 CPVL APBB2 UBE2H ZNF800 RBM20 COQ2 AQP8 LYZL1 NFASC ACTL7B AKT3 OTX2 CPA2 MAP2K4
TGFBI EPHB3 SLIT2 LBR CYB5A NOTCH1 EIF4G2 GPR146 ARID3A BAZ2B VLDLR ANO2 DZIP3 GSE1 PKIB UBE2R2 MAD2L1 PRDM6 BCAR1 SPATS2L ZNF423 LTA4H INPP5A SLC16A12 NFE2L2
IL1R2 U2AF2 FGF9 SCN10A SCARA3 C11orf91 MKI67 TLE6 SIRT4 ZNF503 CABP1 NDST1 NGF ICOS RPS14 VCF1 SLCO2A1 TSPAN12 FMC1 TEX44 LRGUK ZZZ3 CSRP1 GTPBP10 FBXL19
MED13 DUSP2 INSR WNT16 ADD3 GPR22 ETV4 FOXJ2 LINGO1 COL18A1 ABTB2 UNC5C AP3M2 CRHR1 SCRN1 TSC22D1 FGFR3 MGST2 NWD1 HRH4 NAPG SRSF4 FIGN ZIC1 CBFA2T2
CDYL SEMA6A VPS53 ZNRF2 SCARF2 KALRN PATZ1 ZBTB7C ALAS2 TRIM8 TRAF3IP2 MRPL39 MAPKAPK2 ATXN2 FHOD1 HIPK3 LYSMD3 LAMB1 TLR5 NR4A3 IRX5 PHACTR3 TMEM132C AMPD3 DNM1
COX17 DIP2C IMPDH1 JUP PTX3 PHLDB1 CORO2B TNFSF13B SLC4A4 TAGLN2 FURIN NFIA HSPA12B LRRN1 MYL4 ALDH18A1 GLO1 HPCAL4 ENHO IL1R1 TTC28 PAWR HOXA9 TIMP2 SCGB3A1
GLI2 AMER2 LHFPL2 PLXNB2 MEST CAMK2N1 MIDN SRBD1 PGM2L1 CTBP2 CP PSD3 CASQ1 SMIM24 CISD2 BTBD1 RACK1 ADGRV1 TBX4 FLRT2 COL5A2 ABCD2 RPL31 CSRNP1 ZHX1
CASZ1 CUL5 VRK2 ZNFX1 ARHGEF3 YBEY TRIQK ELF1 ETL4 DUSP6 JMY KIF26B BLCAP GALR3 FMO1 CDC42BPB NFIL3 SCN4A RLIM BARHL1 PALLD ADGRL2 NUAK1 FGFR2 YTHDC1
DUSP29 TIMM50 SLC35F3 SOX11 DMRTB1 FRMD4A CLDN23 FOXP2 KCNH7 LSM3 SETD5 OR6S1 CTDSP1 CNN3 MYO5C FAM168A GYPC KCNJ5 KIF6 RBFOX1 UBR3 SOX5 MIGA1 SYNJ2 GOLM1
TPPP3 DUSP3 SLC35E3 SNTG2 ROCK2 BCL9L CDC7 ZNF692 ACKR3 ERI1 MCFD2 HNRNPLL RIOX2 PTPA BAHCC1 BRD3 LRRFIP2 CBLL1 SNX10 IGF2R TTC39A CDC42EP3 TWSG1 TAS2R1 NCEH1
WIPF1 SLC1A5 RASGRP3 SEMA5A HSPB7 MPDZ SQSTM1 ERICH6B IER5L STRA6 ROR1 PHLDB2 VIT GRHL3 LMO7 CPLX3 METTL9 CRIP2 SH3PXD2B BMP4 PCARE MNT BPGM TLCD4 RUVBL2
CPLX4 NAGLU NDUFS7 GPSM1 GNG10 CEMIP2 SALL3 MFNG DNAJB3P MAPK11 SIPA1L3 SFPQ DBT USP49 FOXL1 TNFRSF21 GAPDH FER PCOLCE2 KLF3 RUNX1T1 ST3GAL2 PMM1 IGFBPL1 GATAD2A
ADRA2A CCR10 CLK3 PLEKHO1 USP29 ATP1A1 TRIM58 KNCN WDR6 PDE4B MPPED2 SOX12 ATRNL1 PBX1 REPS1 SNX18 CCDC42 AFG2B CENPN MEG3 STARD13 PSMA3 THRA OR51M1 ARRDC3
FN1 CIC HAND2 GNG12 PPP2R5C BFSP2 DNAH9 ZFP69 UNC13A ZNF334 POU3F1 NFYB TJP2 KCNE4 GTF2I CLMP RUBCN MYL12B SORBS1 TRAF4 GRIK4 ASIC4 SST DPYSL3 THBS2
FAM234B DCLK1 EIF2AK3 COX20 ATP1A2 TOMM40 ESRRG ACTB TNFRSF13B BRD2 MTUS1 PKDCC APTX HMGA2 PSMC2 IRF5 PLEKHA5 EVI5 ZNF791 FAM117A RASSF6 IPO5 SORBS2 BARX2 HBG2
CNR2 ZCCHC8 DNAH5 IRF8 MEIS1 USP28 DMRT3 CREB3L2 TCF3 NCALD SEM1 PNRC2 AKAP9 CAV1 CHD7 AHNAK PTP4A3 AFF1 KIF16B FYCO1 GIMAP6 BASP1 TCP11L2 PLB1 CCL20
KLHDC4 ARPC3 RPS24 MYOM2 GBE1 STXBP6 HAVCR2 MPG TMEM270 SLC4A1 DLST BMF G2E3 COMMD8 KLF6 VASH1 SEMA5B PRRX1 DDR1 P2RX7 MCAM CENPU HSCB RHOF DNTT
HEG1 AK9 IYD VSTM4 ANKRD24 NXT1 RIN3 ENO1 TRIM55 MED27 MEF2D IL2 GDPD5 PAG1 TMPO TAF13 PRKG1 SERPINH1 GNAI3 C16orf95 DRC11 SPATA46 EFCAB11 TEX35 SPINT2
MYO10 SGK1 IGDCC4 SLC24A2 PIPOX SORBS3 MACROH2A1 CD55 NIBAN2 IL23R CAPN5 TUT7 RINL RPS6KA2 IFFO2 SPIRE1 NRP1 RASSF3 CHRNA4 ADGRE5 FIG4 F3 EGR1 KCNMA1 POU3F2
TSHZ3 BCL10 CNDP2 MYO1H RALB FAM124B CDC14A PPARGC1A RAD23A ARHGAP21 UBE2C MECOM TGIF2 SP7 LASP1 HSBP1 LDLRAP1 AKT1 MSX2 PRDM8 USP12 DYSF PTPRK SLK DCDC2C
FRZB TMEFF1 LRRFIP1 TWIST1 AGAP3 TTLL7 CRPPA FAM89A TAL1 DYNLT2 SNX29 GRAMD1B TTPA HIF1A CTTNBP2 HHIP ELOVL5 GPR18 GRIK1 NLN C1orf216 MYH9 METRN SHB TRAK2
NOSTRIN NFKBIZ VCAN ZFP36L1 KAT2B TCF4 PCNX2 ZFP41 DDC PLPPR1 ARNT2 PRSS22 GRID2 PDE7B RPL26 IGF2BP3 SSBP3 NFATC2 HOXA1 BARHL2 TNRC6B ESAM CBX8 INO80 B3GLCT
POLR2M GPER1 KCTD13 BBOX1 SLC25A38 SMOX SPATC1 AP1S3 ABCA4 RRAGD POLR2A MSL1 NES MCL1 NFE2L1 PITX1 PLP2 PARD3 FAM107B RBP7 PGBD5 IGFBP2 GLIS1 QKI KSR1
CILP CACNB2 RNF43 RBFOX2 FADS2 RNF220 CCDC69 CDH13 SBNO2 MAP4 ITSN1 SOX13 RAB28 COL6A5 NBEA CITED4 UPB1 NOG PRDM10 SYTL2 ZNF704 KCTD1 CASKIN1 KAT6B NPRL3
NFE2 ANXA2 TRIM67 IRS2 RANBP3 NCKAP5L RTN4R RASGRP1 ANXA13 WNT1 ADK RABGAP1L SP8 NOX3 PIP4K2A EFHD2 HNRNPL PDGFA GPR88 NT5C IGSF8 FZD8 NOXA1 CHD2 ZNF536
ANXA3 HEPACAM ARID1A COL6A1 CACNA1G RYR3 ZNF646 TTR DGKB TBC1D8 NNAT BMPER RPL28 CLYBL NTN4 ENOX1 UBE2L6 GRM4 SEMA6D ABLIM1 P4HA3 OR13J1 ATP1B1 PRKAB1 TACC1
TMEM47 PPP2R5A RIPOR1 DNAH8 NAV1 PRDM1 SH3PXD2A MDFIC RAD51B GAS1 RBPJ TNFRSF19 CPB2 IDH2 LARGE1 PKD1L2 DOCK9 GCNT1 PDK4 ZFAND3 ATL1 INSM1 FEZ2 BAG5 FRS2
GLIS2 GNG8 EZH1 PTMA DUSP4 LIMCH1 GNA14 RGMA CIBAR1 GAST MYCL ERF TNS4 PRKCA CCDC13 TAP2 WBP1L DENND2C TSHZ1 TTLL11 ATG14 PLCB4 BORCS6 CDC50B MACROD2
STRA13 PMEPA1 TOM1L2 KIF18A MEF2C MN1 ACTC1 S1PR2 MTERF1 TJAP1 MSI2 ARVCF CRTAM HSF2BP WDFY3 MRPL45 OSTM1 SPEN GATA4 CDHR3 SAMD8 JPH1 CDH2 TAF3 ACTRT2
CHRM2 HOXD10 POPDC2 XPR1 TPCN1 OTX1 PLCB3 CHN2 CIPC RFK PITPNC1 NFAM1 IGF2BP1 FOSB KLHL29 TRPS1 TNS1 ZNF217 SPON1 TMIGD1 NUMB DNM3 DOT1L MRPS33 KDM5B
MYH7 GLIS3 HOXA7 GDF5 GMDS B4GALT4 GLIPR2 HUNK ITGB1 FBXO34 ANKRD1 NAPRT SYN3 OSR2 GNAI2

Link: http://www.ncbi.nlm.nih.gov/gene/2033
